H3C8 (Homo sapiens): relations recorded in curated interaction databases (part 1 of 2)

H3C8 interacts with A2M (IntAct) [PMID 32814053]; ACE2 (BioGRID) [PMID 36057605]; ACIN1 (BioGRID) [PMID 26527279]; ACO2 (BioGRID) [PMID 27684187]; ACTBL2 (IntAct/BioGRID) [PMID 29568061]; ACTG1 (BioGRID) [PMID 26527279]; ACTL6A (BioGRID) [PMID 26527279, 36089195]; ACTR5 (IntAct) [PMID 29643506]; ADNP (IntAct/BioGRID) [PMID 29568061, 34079125, 36089195]; ADNP2 (BioGRID) [PMID 36089195]; ADSS2 (BioGRID) [PMID 27684187]; AFF4 (IntAct/BioGRID) [PMID 29568061, 36089195]; AHCTF1 (BioGRID) [PMID 34079125, 36089195]; AHSG (IntAct/BioGRID) [PMID 29568061]; AIMP2 (IntAct) [PMID 27107014]; AIRE (IntAct/BioGRID) [PMID 18292755]; AKAP5 (IntAct/BioGRID) [PMID 26496610]; AKT2 (BioGRID) [PMID 22158034]; ANAPC1 (IntAct/BioGRID) [PMID 29568061]; ANAPC11 (BioGRID) [PMID 32076268]; ANAPC16 (IntAct/BioGRID) [PMID 29568061]; ANAPC5 (IntAct/BioGRID) [PMID 29568061]; ANAPC7 (BioGRID) [PMID 36089195]; ANK3 (BioGRID) [PMID 34079125]; ANKRD42 (IntAct/BioGRID) [PMID 29568061].
H3C8 interacts with ANLN (BioGRID) [PMID 36089195]; ANP32A (BioGRID) [PMID 15100215, 15136563]; ANP32B (IntAct/BioGRID) [PMID 18039846, 29568061]; ANP32E (IntAct/BioGRID) [PMID 24463511, 29568061]; AP2B1 (BioGRID) [PMID 34079125]; APEX1 (BioGRID) [PMID 36089195]; API5 (IntAct/BioGRID) [PMID 29568061]; APLF (BioGRID) [PMID 33961781]; AQR (IntAct/BioGRID) [PMID 29568061]; ARHGAP11A (IntAct/BioGRID) [PMID 25281560, 36089195]; ARID2 (IntAct/BioGRID) [PMID 26527279, 29568061, 36089195]; ARID3A (IntAct/BioGRID) [PMID 29568061, 36089195]; ARID3B (BioGRID) [PMID 36089195]; ARID4A (BioGRID) [PMID 36089195]; ARID4B (IntAct/BioGRID) [PMID 29568061]; ASF1A (BIND/IntAct/DIP/BioGRID/HPRD) [PMID 10759893, 14718166, 15664198, 18971269, 19410544, 19498464 and 13 more]; ASF1B (BIND/IntAct/DIP/BioGRID/HPRD) [PMID 12842904, 14718166, 15664198, 17353931, 19410544, 19498464 and 12 more]; ASH1L (BioGRID) [PMID 17923682, 21239497]; ASH2L (BioGRID) [PMID 16713563]; ASXL2 (BioGRID) [PMID 11742995, 27775714]; ATAD2 (IntAct/BioGRID) [PMID 25281560, 34079125, 36089195]; ATAD2B (BioGRID) [PMID 36089195]; ATAD5 (IntAct/BioGRID) [PMID 25281560, 29568061, 34079125, 36089195]; ATM (BioGRID) [PMID 20081839]; ATP5MG (BioGRID) [PMID 36089195].
H3C8 interacts with ATRX (IntAct/BioGRID) [PMID 21421568, 29568061, 33961781, 34079125, 36089195]; ATXN1 (IntAct/BioGRID) [PMID 23275563]; ATXN3 (IntAct) [PMID 32814053]; ATXN7 (IntAct) [PMID 15115762]; AURKA (BioGRID) [PMID 20596670]; AURKB (BioGRID/HPRD) [PMID 10949293, 11756469, 18477699, 21397507, 24571573, 34079125 and 1 more]; AURKC (BioGRID) [PMID 15316025]; BANF1 (IntAct/BioGRID) [PMID 16203725, 16622419, 25281560]; BAP1 (BioGRID) [PMID 36089195]; BARD1 (IntAct/BioGRID) [PMID 25281560, 25634209, 36089195]; BAZ1A (BioGRID) [PMID 25533843, 34079125, 36089195]; BAZ1B (IntAct/BioGRID) [PMID 23319141, 29568061, 34079125, 36089195]; BAZ2A (BioGRID) [PMID 34079125, 36089195]; BAZ2B (BioGRID) [PMID 36089195]; BBX (IntAct/BioGRID) [PMID 29568061, 36089195]; BCAP31 (BioGRID) [PMID 34079125]; BCAS3 (BioGRID) [PMID 17505058]; BCAS4 (BioGRID) [PMID 17505058]; BCCIP (IntAct/BioGRID) [PMID 29568061, 36089195]; BCLAF1 (BioGRID) [PMID 26527279]; BCORL1 (BioGRID) [PMID 36089195]; BIRC5 (BioGRID) [PMID 36089195]; BLM (IntAct/BioGRID) [PMID 29568061, 34079125, 36089195]; BMI1 (BioGRID) [PMID 26468281, 36089195]; BMS1 (BioGRID) [PMID 26527279].
H3C8 interacts with BOD1L1 (BioGRID) [PMID 36089195]; BOLA2 (BioGRID) [PMID 26527279]; BOLA2B (BioGRID) [PMID 26527279]; BOP1 (BioGRID) [PMID 36089195]; BORCS6 (BioGRID) [PMID 34079125]; BPTF (IntAct/BioGRID) [PMID 16728976, 29568061, 34079125, 36089195]; BRCA1 (BioGRID) [PMID 36089195]; BRD1 (IntAct/BioGRID) [PMID 25281560, 27142060, 36089195]; BRD2 (IntAct/BioGRID) [PMID 21179020, 25281560, 29568061, 34079125, 36089195]; BRD3 (IntAct/BioGRID) [PMID 25281560, 34079125, 36089195]; BRD4 (IntAct/BioGRID) [PMID 19766566, 29568061, 30554943, 32416067, 36089195]; BRD7 (IntAct/BioGRID) [PMID 12489984, 26527279, 29568061, 36089195]; BRD8 (IntAct) [PMID 24463511]; BRD9 (BioGRID) [PMID 36089195]; BRIP1 (BioGRID) [PMID 27399284, 36089195]; BRIX1 (IntAct/BioGRID) [PMID 29568061]; BRMS1L (IntAct/BioGRID) [PMID 29568061]; BRPF1 (BioGRID) [PMID 20400950, 36089195]; BTF3 (BioGRID) [PMID 33644029]; BUB3 (BioGRID) [PMID 26527279]; BUD31 (IntAct/BioGRID) [PMID 29568061, 36089195]; C17orf49 (IntAct/BioGRID) [PMID 29568061]; C1QBP (IntAct/BioGRID) [PMID 29568061, 33961781]; C1orf174 (IntAct/BioGRID) [PMID 29568061]; C5orf24 (BioGRID) [PMID 36089195].
H3C8 interacts with C7orf50 (IntAct/BioGRID) [PMID 29568061, 36089195]; C9orf78 (IntAct/BioGRID) [PMID 29568061, 36089195]; CABIN1 (IntAct/BioGRID) [PMID 24981860, 25281560, 33961781]; CACTIN (IntAct/BioGRID) [PMID 29568061, 36089195]; CALR (BioGRID) [PMID 36089195]; CAMK2A (IntAct/BioGRID) [PMID 31980649]; CAMSAP3 (BioGRID) [PMID 26527279]; CARM1 (BioGRID) [PMID 12498683, 15471871, 17043108, 22451921, 28844863]; CBX1 (IntAct/BioGRID/HPRD) [PMID 11242053, 11882902, 15100215, 15136563, 15960974, 16415788 and 5 more]; CBX2 (IntAct/DIP/BioGRID) [PMID 18927235, 25281560, 34079125, 36089195]; CBX3 (IntAct/BioGRID) [PMID 15136563, 16415788, 20011120, 20871592, 24576085, 24981860 and 4 more]; CBX4 (IntAct/DIP/BioGRID) [PMID 18927235, 36089195]; CBX5 (IntAct/BioGRID) [PMID 16415788, 16622419, 16687578, 19498464, 19783980, 20011120 and 10 more]; CBX6 (IntAct/DIP/BioGRID) [PMID 18927235]; CBX7 (IntAct/DIP/BioGRID) [PMID 16537902, 18927235]; CBX8 (IntAct/DIP/BioGRID) [PMID 18927235, 36089195]; CCAR1 (BioGRID) [PMID 26527279]; CCDC6 (BioGRID) [PMID 26496610]; CCDC71L (BioGRID) [PMID 36089195]; CCDC86 (BioGRID) [PMID 26527279, 36089195]; CCDC92 (IntAct) [PMID 27107014]; CCNF (BioGRID) [PMID 33729478]; CCNL1 (BioGRID) [PMID 36089195]; CD81 (BioGRID) [PMID 23463506]; CDAN1 (IntAct/BioGRID) [PMID 22407294, 24981860, 25281560].
H3C8 interacts with CDC16 (IntAct/BioGRID) [PMID 29568061]; CDC20 (BioGRID) [PMID 36520528]; CDC23 (IntAct/BioGRID) [PMID 29568061]; CDC27 (IntAct/BioGRID) [PMID 29568061, 36089195]; CDC45 (BioGRID) [PMID 20818375]; CDC73 (BioGRID) [PMID 22451921]; CDCA2 (IntAct/BioGRID) [PMID 25281560, 34079125, 36089195]; CDCA5 (IntAct/BioGRID) [PMID 25281560, 34079125]; CDCA8 (IntAct/BioGRID) [PMID 25281560, 34079125, 36089195]; CDH1 (BioGRID) [PMID 25468996, 29466696]; CDIN1 (IntAct/BioGRID) [PMID 25281560]; CDK8 (IntAct) [PMID 26496610]; CDK9 (BioGRID) [PMID 26209609]; CDYL (IntAct/BioGRID) [PMID 16415788, 19808672, 33097091, 34079125, 36089195]; CDYL2 (BioGRID) [PMID 33097091]; CENPA (BioGRID/HPRD) [PMID 15282608, 16622419]; CENPC (BioGRID) [PMID 34079125, 36089195]; CENPM (BioGRID) [PMID 25775162]; CENPT (BioGRID) [PMID 25775162]; CENPV (BioGRID) [PMID 36089195]; CENPW (BioGRID) [PMID 25775162]; CEP170P1 (IntAct) [PMID 26496610]; CETN2 (BioGRID) [PMID 33961781]; CFDP1 (IntAct/BioGRID) [PMID 29568061]; CHAF1A (BIND/IntAct/DIP/BioGRID/HPRD) [PMID 14718166, 15327775, 15664198, 16622419, 17081972, 19410544 and 16 more].
H3C8 interacts with CHAF1B (BIND/IntAct/DIP/BioGRID/HPRD) [PMID 14718166, 15664198, 16622419, 17081972, 19410544, 19410545 and 16 more]; CHAMP1 (IntAct/BioGRID) [PMID 29568061, 36089195]; CHD1 (BioGRID) [PMID 16372014, 34079125, 36089195]; CHD1L (BioGRID) [PMID 36089195]; CHD3 (IntAct/BioGRID) [PMID 11850410, 16728976, 25533843, 29020631, 29568061, 34079125 and 1 more]; CHD4 (BioGRID) [PMID 21278251, 24576085, 26527279, 31970415, 32251276, 32744500 and 1 more]; CHD5 (BioGRID) [PMID 36089195]; CHD6 (BioGRID) [PMID 36089195]; CHD7 (BioGRID) [PMID 34079125, 36089195]; CHD8 (IntAct/BioGRID) [PMID 29568061, 34079125, 36089195]; CHEK1 (BioGRID) [PMID 29760279]; CHERP (BioGRID) [PMID 26527279]; CHTOP (IntAct/BioGRID) [PMID 29568061]; CHUK (BioGRID) [PMID 35918322]; CIC (BioGRID) [PMID 36089195]; CIZ1 (BioGRID) [PMID 36089195]; CKAP4 (BioGRID) [PMID 26527279, 34079125]; CLPX (IntAct/BioGRID) [PMID 29568061]; CLTCL1 (BioGRID) [PMID 33961781]; CMAS (IntAct/BioGRID) [PMID 25281560, 29568061, 36089195]; CNBP (BioGRID) [PMID 26527279]; CNOT7 (IntAct) [PMID 24209620]; COPRS (IntAct/BioGRID) [PMID 18404153, 26527279]; COPS2 (BioGRID) [PMID 17339334]; CPVL (IntAct/BioGRID) [PMID 25281560].
H3C8 interacts with CREB1 (BioGRID) [PMID 12933667, 19279000]; CREBBP (BioGRID) [PMID 10097092, 11585930, 12566391, 12665567, 14720327, 15005629 and 7 more]; CRTC2 (BioGRID) [PMID 19279000]; CSN2 (BioGRID) [PMID 36089195]; CSNK2A1 (BioGRID) [PMID 36089195]; CSNK2A2 (BioGRID) [PMID 36089195]; CSNK2B (BioGRID) [PMID 36089195]; CSTB (BioGRID) [PMID 20075068, 26527279]; CSTF3 (IntAct/BioGRID) [PMID 29568061]; CTBP1 (IntAct) [PMID 31041561]; CTCF (IntAct/BioGRID) [PMID 29568061]; CTCFL (BioGRID) [PMID 17048991]; CTDSPL2 (BioGRID) [PMID 36089195]; CTNNB1 (BioGRID) [PMID 27684187]; CTNNBL1 (IntAct/BioGRID) [PMID 29568061]; CTR9 (BioGRID) [PMID 22451921]; CTSD (IntAct) [PMID 32814053]; CUL4A (BioGRID) [PMID 17041588]; CUL4B (BioGRID) [PMID 28225217]; CUX1 (IntAct/BioGRID) [PMID 29568061, 34079125, 36089195]; CWC15 (BioGRID) [PMID 26527279]; CWC27 (BioGRID) [PMID 36089195]; CWF19L1 (IntAct/BioGRID) [PMID 29568061]; CYP1B1 (BioGRID) [PMID 26944194]; DAP3 (BioGRID) [PMID 36089195].
H3C8 interacts with DAW1 (BioGRID) [PMID 24981860]; DAXX (IntAct/DIP/BioGRID) [PMID 23142979, 25275136, 28514442, 33961781]; DBN1 (BioGRID) [PMID 26527279]; DCAF1 (BioGRID) [PMID 22184063]; DCPS (BioGRID) [PMID 29478914]; DCUN1D5 (BioGRID) [PMID 36089195]; DDB1 (IntAct/BioGRID) [PMID 17041588, 31142837, 36089195]; DDB2 (IntAct/BioGRID) [PMID 28035050, 31142837]; DDX10 (IntAct/BioGRID) [PMID 29568061]; DDX18 (IntAct/BioGRID) [PMID 29568061]; DDX21 (BioGRID) [PMID 26527279]; DDX24 (IntAct/BioGRID) [PMID 29568061, 36089195]; DDX27 (IntAct/BioGRID) [PMID 29568061]; DDX31 (IntAct/BioGRID) [PMID 29568061, 36089195]; DDX52 (IntAct/BioGRID) [PMID 29568061]; DDX54 (IntAct/BioGRID) [PMID 29568061, 36089195]; DDX55 (BioGRID) [PMID 36089195]; DEK (IntAct/BioGRID) [PMID 12140263, 16696975, 29568061, 36089195]; DENND6A (BioGRID) [PMID 34079125]; DHCR7 (BioGRID) [PMID 36089195]; DHFR2 (BioGRID) [PMID 34079125]; DHX35 (IntAct/BioGRID) [PMID 29568061]; DHX37 (IntAct/BioGRID) [PMID 29568061, 36089195]; DHX38 (IntAct/BioGRID) [PMID 29568061]; DHX8 (BioGRID) [PMID 36089195].
H3C8 interacts with DIDO1 (IntAct/BioGRID) [PMID 29568061, 34581668, 36089195]; DLGAP5 (BioGRID) [PMID 36089195]; DMAP1 (IntAct/BioGRID) [PMID 24463511, 29568061, 36089195]; DNAJC11 (IntAct) [PMID 26496610]; DNAJC17 (IntAct/BioGRID) [PMID 29568061]; DNAJC8 (IntAct/BioGRID) [PMID 29568061]; DNAJC9 (IntAct/BioGRID) [PMID 19410544, 25281560, 26527279, 29568061, 32296183, 33957083 and 1 more]; DNM2 (IntAct) [PMID 32814053]; DNMT1 (IntAct/BioGRID) [PMID 26527279, 29568061, 32144273, 32884836, 34079125, 36089195]; DNMT3A (IntAct/BioGRID) [PMID 19834512, 20223770, 25281560, 26912663, 34079125, 36089195]; DNMT3B (BioGRID) [PMID 26912663]; DNTTIP1 (IntAct/BioGRID) [PMID 25281560, 36089195]; DNTTIP2 (BioGRID) [PMID 34079125, 36089195]; DPF2 (BioGRID) [PMID 27775714, 28533407, 29429572]; DPF3 (IntAct/BioGRID) [PMID 27402533]; DPP4 (BioGRID) [PMID 34709727]; DPY30 (BioGRID) [PMID 36089195]; DSP (BioGRID) [PMID 26527279]; DTX2 (BioGRID) [PMID 32937373]; DYNC1H1 (IntAct/BioGRID) [PMID 29568061]; DYRK1A (BioGRID) [PMID 10644696]; E2F7 (BioGRID) [PMID 26527279]; EBNA1BP2 (IntAct/BioGRID) [PMID 29568061, 34079125, 36089195]; EDF1 (IntAct/BioGRID) [PMID 25281560, 29568061]; EED (BioGRID) [PMID 17210640, 34079125, 36089195].
H3C8 interacts with EEF1A1 (BioGRID) [PMID 26527279]; EGFR (IntAct) [PMID 12577067]; EGLN1 (BioGRID) [PMID 19624289]; EHMT1 (IntAct/BioGRID) [PMID 20084102, 20118233, 29568061, 30102379, 33961781, 34079125 and 1 more]; EHMT2 (IntAct/BioGRID) [PMID 16185068, 20118233, 25420628, 29568061, 33961781, 34079125 and 1 more]; EID1 (BioGRID) [PMID 11964378]; EIF4B (BioGRID) [PMID 26527279]; EIF4G1 (BioGRID) [PMID 24248602]; ELF2 (IntAct/BioGRID) [PMID 25281560, 29568061, 36089195]; ELK4 (IntAct/BioGRID) [PMID 31980649]; ELOA (IntAct/BioGRID) [PMID 29568061, 36089195]; EMD (IntAct/BioGRID) [PMID 29568061]; EMG1 (IntAct/BioGRID) [PMID 29568061, 36089195]; EP300 (BioGRID) [PMID 8945521, 10545121, 11689448, 11691934, 11830591, 11884585 and 35 more]; EP400 (IntAct) [PMID 24463511]; EPC1 (IntAct) [PMID 24463511]; EPC2 (IntAct) [PMID 24463511]; ERCC6 (BioGRID) [PMID 11003660]; ERH (BioGRID) [PMID 26527279]; ESCO1 (BioGRID) [PMID 20331966]; ESCO2 (BioGRID) [PMID 30779731]; ESR1 (IntAct/BioGRID) [PMID 23403292, 31527615]; ESR2 (BioGRID) [PMID 29509190]; ESS2 (BioGRID) [PMID 36089195]; ETV6 (BioGRID) [PMID 31941781].
H3C8 interacts with EXOSC10 (IntAct/BioGRID) [PMID 29568061]; EXOSC2 (IntAct/BioGRID) [PMID 29568061, 36089195]; EXOSC9 (IntAct/BioGRID) [PMID 29568061]; EYA3 (BioGRID) [PMID 36089195]; EZH2 (BioGRID) [PMID 16224021, 16431907, 33479123, 34079125, 35013218, 36089195 and 1 more]; EZHIP (IntAct/BioGRID) [PMID 29568061]; FAM169A (BioGRID) [PMID 36089195]; FAM50A (IntAct/BioGRID) [PMID 29568061, 36089195]; FAN1 (IntAct) [PMID 26496610]; FANCD2 (BioGRID) [PMID 22828868, 29760279]; FANCI (BioGRID) [PMID 36089195]; FBLIM1 (IntAct/BioGRID) [PMID 25416956, 28514442, 33961781]; FBLN1 (IntAct/BioGRID) [PMID 29568061]; FBXO38 (BioGRID) [PMID 36089195]; FBXO44 (BioGRID) [PMID 33357448]; FEN1 (IntAct/BioGRID) [PMID 29568061, 36089195]; FGF14 (IntAct) [PMID 25416956]; FLI1 (BioGRID) [PMID 36089195]; FLNA (BioGRID) [PMID 26527279]; FLOT1 (IntAct/BioGRID) [PMID 25281560]; FLYWCH1 (BioGRID) [PMID 36089195]; FLYWCH2 (IntAct/BioGRID) [PMID 25281560]; FOLH1B (BioGRID) [PMID 34079125]; FOXA1 (BioGRID) [PMID 27926873]; FOXC1 (BioGRID) [PMID 36089195].
H3C8 interacts with FOXJ3 (BioGRID) [PMID 36089195]; FOXK2 (BioGRID) [PMID 36089195]; FOXP1 (BioGRID) [PMID 31941781]; FRG1 (IntAct/BioGRID) [PMID 29568061, 36089195]; FSBP (BioGRID) [PMID 36089195]; FSIP2 (BioGRID) [PMID 36089195]; FTSJ3 (IntAct/BioGRID) [PMID 29568061]; GABPA (BioGRID) [PMID 36089195]; GADD45GIP1 (BioGRID) [PMID 26527279]; GATA4 (BioGRID) [PMID 36089195]; GATAD1 (BioGRID) [PMID 36089195]; GATAD2A (IntAct/BioGRID) [PMID 16415179, 26527279, 29568061, 34079125, 36089195]; GATAD2B (IntAct/BioGRID) [PMID 16415179, 26527279, 29568061, 33961781, 36089195]; GCG (BioGRID) [PMID 30713523]; GINS3 (BioGRID) [PMID 33961781]; GLYR1 (IntAct/BioGRID) [PMID 26527279, 26912663, 29568061, 34079125, 36089195]; GNB2 (BioGRID) [PMID 33961781]; GNB4 (IntAct/BioGRID) [PMID 25281560]; GNL2 (IntAct/BioGRID) [PMID 29568061, 36089195]; GNL3 (IntAct/BioGRID) [PMID 29568061]; GNL3L (BioGRID) [PMID 36089195]; GPATCH4 (BioGRID) [PMID 34079125, 36089195]; GPKOW (BioGRID) [PMID 36089195]; GPX4 (BioGRID) [PMID 36089195]; GRB2 (IntAct/BioGRID) [PMID 12577067].
H3C8 interacts with GRIP1 (BioGRID) [PMID 15471871]; GRN (IntAct) [PMID 32814053]; GRPEL1 (IntAct/BioGRID) [PMID 29568061]; GRWD1 (BioGRID) [PMID 34933446]; GSK3B (IntAct/BioGRID) [PMID 30824926]; GSN (IntAct) [PMID 21179020]; GSTO1 (BioGRID) [PMID 19567704]; GTF2E1 (IntAct/BioGRID) [PMID 29568061, 36089195]; GTF2E2 (IntAct/BioGRID) [PMID 29568061]; GTF2F1 (IntAct/BioGRID) [PMID 29568061]; GTF2F2 (IntAct/BioGRID) [PMID 29568061, 36089195]; GTF2I (BioGRID) [PMID 26527279, 36089195]; GTF3C1 (IntAct/BioGRID) [PMID 29568061, 34079125, 36089195]; GTF3C2 (IntAct/BioGRID) [PMID 29568061, 33961781, 36089195]; GTF3C3 (IntAct/BioGRID) [PMID 29568061, 36089195]; GTF3C4 (IntAct/BioGRID) [PMID 29568061, 36089195]; GTF3C5 (IntAct/BioGRID) [PMID 29568061, 36089195]; GTPBP4 (IntAct/BioGRID) [PMID 29568061, 36089195]; H1-0 (IntAct/BioGRID) [PMID 29568061, 34079125]; H1-1 (IntAct/BioGRID) [PMID 16622419, 29568061, 29764937]; H1-10 (IntAct/BioGRID) [PMID 29568061]; H1-2 (BioGRID) [PMID 23319141, 26527279]; H1-4 (BioGRID) [PMID 23319141]; H1-5 (BioGRID) [PMID 23319141]; H1-6 (BioGRID) [PMID 33961781].
H3C8 interacts with H2AC1 (IntAct/BioGRID) [PMID 26527279, 27992841]; H2AC11 (IntAct/BioGRID) [PMID 23319141, 24463511, 24981860, 28514442, 33961781]; H2AC13 (IntAct/BioGRID) [PMID 23319141, 24463511, 24981860, 28514442, 33961781]; H2AC15 (IntAct/BioGRID) [PMID 23319141, 24463511, 24981860, 28514442, 33961781]; H2AC16 (IntAct/BioGRID) [PMID 23319141, 24463511, 24981860, 28514442, 33961781]; H2AC17 (IntAct/BioGRID) [PMID 23319141, 24463511, 24981860, 28514442, 33961781]; H2AC18 (IntAct/BioGRID) [PMID 25281560, 31759698]; H2AC19 (IntAct/BioGRID) [PMID 25281560, 31759698]; H2AC20 (BioGRID) [PMID 8598932, 16622419, 22467210, 24981860, 26527279]; H2AC21 (IntAct/BioGRID) [PMID 28514442, 33961781]; H2AC4 (IntAct/DIP/BioGRID) [PMID 20080577, 20498094, 21743476, 23415232, 27248496, 29643506 and 2 more]; H2AC7 (IntAct) [PMID 27992841]; H2AC8 (IntAct/DIP/BioGRID) [PMID 20080577, 20498094, 21743476, 23415232, 27248496, 29643506 and 2 more]; H2AX (BioGRID) [PMID 16622419, 20224553, 20587414, 23319141, 26095369, 29229926 and 1 more]; H2AZ1 (BIND/IntAct/BioGRID) [PMID 11101893, 16622419, 23415232, 24463511, 33961781, 34079125]; H2BC1 (IntAct) [PMID 27992841]; H2BC10 (IntAct) [PMID 15115762, 24463511, 27992841]; H2BC11 (IntAct/DIP/BioGRID) [PMID 20498094, 21743476, 29643506, 31142837, 33961781]; H2BC12 (IntAct) [PMID 31759698]; H2BC18 (BioGRID) [PMID 34079125]; H2BC21 (BioGRID) [PMID 26527279, 34786730]; H2BC26 (BioGRID) [PMID 16622419]; H2BC3 (BioGRID) [PMID 20080577, 25533843, 27248496, 35938192]; H2BC4 (IntAct) [PMID 15115762, 24463511, 27992841]; H2BC6 (IntAct) [PMID 15115762, 24463511, 27992841].
H3C8 interacts with H2BC7 (IntAct) [PMID 15115762, 24463511, 27992841]; H2BC8 (IntAct) [PMID 15115762, 24463511, 27992841]; H3-3A (BioGRID) [PMID 29568061]; H3-3B (BioGRID) [PMID 29568061]; H3-7 (IntAct/BioGRID) [PMID 28514442, 33961781]; H3C13 (BioGRID) [PMID 24981860]; H3C14 (BioGRID) [PMID 24981860]; H3C15 (BioGRID) [PMID 24981860]; H4C1 (IntAct/DIP/BioGRID) [PMID 8598932, 12079350, 14578449, 14718166, 16622419, 18571423 and 25 more]; H4C11 (IntAct/DIP/BioGRID) [PMID 8598932, 12079350, 14578449, 14718166, 16622419, 18571423 and 25 more]; H4C12 (IntAct/DIP/BioGRID) [PMID 8598932, 12079350, 14578449, 14718166, 16622419, 18571423 and 25 more]; H4C13 (IntAct/DIP/BioGRID) [PMID 8598932, 12079350, 14578449, 14718166, 16622419, 18571423 and 25 more]; H4C14 (IntAct/DIP/BioGRID) [PMID 8598932, 12079350, 14578449, 14718166, 16622419, 18571423 and 25 more]; H4C15 (IntAct/DIP/BioGRID) [PMID 8598932, 12079350, 14578449, 14718166, 16622419, 18571423 and 25 more]; H4C16 (IntAct/DIP/BioGRID) [PMID 8598932, 12079350, 14578449, 14718166, 16622419, 18571423 and 25 more]; H4C2 (IntAct/DIP/BioGRID) [PMID 8598932, 12079350, 14578449, 14718166, 16622419, 18571423 and 25 more]; H4C3 (IntAct/DIP/BioGRID) [PMID 8598932, 12079350, 14578449, 14718166, 16622419, 18571423 and 25 more]; H4C4 (IntAct/DIP/BioGRID) [PMID 8598932, 12079350, 14578449, 14718166, 16622419, 18571423 and 25 more]; H4C5 (IntAct/DIP/BioGRID) [PMID 8598932, 12079350, 14578449, 14718166, 16622419, 18571423 and 25 more]; H4C6 (IntAct/DIP/BioGRID) [PMID 8598932, 12079350, 14578449, 14718166, 16622419, 18571423 and 25 more]; H4C8 (IntAct/DIP/BioGRID) [PMID 8598932, 12079350, 14578449, 14718166, 16622419, 18571423 and 25 more]; H4C9 (IntAct/DIP/BioGRID) [PMID 8598932, 12079350, 14578449, 14718166, 16622419, 18571423 and 25 more]; HADHA (IntAct/BioGRID) [PMID 29568061]; HASPIN (IntAct/BioGRID) [PMID 19918049, 21397507]; HAT1 (IntAct/DIP/BioGRID) [PMID 14718166, 19410544, 19498464, 20080577, 20504901, 24981860 and 7 more].
H3C8 interacts with HDAC1 (IntAct/BioGRID) [PMID 11850410, 24722339, 26496610, 26527279, 31874856, 36089195]; HDAC11 (IntAct/BioGRID) [PMID 23752268]; HDAC2 (BioGRID) [PMID 11850410, 12626569, 24722339, 36089195]; HDAC3 (BioGRID) [PMID 24722339]; HDAC5 (BioGRID) [PMID 24722339]; HDAC6 (BioGRID) [PMID 24722339, 35676659]; HDAC8 (BioGRID) [PMID 10926844]; HDGF (IntAct/BioGRID) [PMID 21907836, 25281560, 29568061, 36089195]; HDGFL2 (IntAct/BioGRID) [PMID 26721387, 29568061, 36089195]; HDGFL3 (BioGRID) [PMID 26912663]; HELLS (IntAct/BioGRID) [PMID 29568061, 34079125, 36089195]; HIRA (IntAct/BioGRID) [PMID 24981860, 25281560, 29568061, 33961781, 34079125, 36089195]; HIVEP1 (BioGRID) [PMID 36089195]; HLTF (BioGRID) [PMID 36089195]; HMCES (BioGRID) [PMID 33961781]; HMG20A (BioGRID) [PMID 33961781, 36089195]; HMGA1 (IntAct/BioGRID) [PMID 29568061, 34079125]; HMGA2 (IntAct/BioGRID) [PMID 25281560, 34079125]; HMGB1 (IntAct/BioGRID) [PMID 29568061, 29721183]; HMGB2 (IntAct/BioGRID) [PMID 29568061]; HMGB3 (IntAct/BioGRID) [PMID 25281560, 29568061, 36089195]; HMGN1 (BioGRID) [PMID 24981860]; HMGN2 (IntAct/BioGRID) [PMID 24981860, 29568061]; HMGN4 (IntAct/BioGRID) [PMID 25281560]; HMGXB4 (IntAct/BioGRID) [PMID 29568061, 36089195].
H3C8 interacts with HNF1B (BioGRID) [PMID 11242053]; HNRNPA1 (BioGRID) [PMID 26912663]; HNRNPA3 (IntAct/BioGRID) [PMID 29568061]; HNRNPAB (BioGRID) [PMID 26912663]; HNRNPK (BioGRID) [PMID 26527279]; HNRNPL (BioGRID) [PMID 26527279]; HOXA10 (BioGRID) [PMID 36089195]; HOXB9 (BioGRID) [PMID 36089195]; HOXD13 (BioGRID) [PMID 36089195]; HP1BP3 (IntAct/BioGRID) [PMID 29568061, 34079125, 36089195]; HPF1 (BioGRID) [PMID 28190768]; HSF1 (BioGRID) [PMID 35906200]; HSPA4 (BioGRID) [PMID 26527279]; HSPA5 (BioGRID) [PMID 26527279]; HSPA8 (BioGRID) [PMID 25330109]; HSPD1 (BioGRID) [PMID 26527279]; HTT (IntAct/BioGRID) [PMID 23275563, 32814053]; ICAM1 (BioGRID) [PMID 23463506]; IGSF8 (BioGRID) [PMID 23463506]; IK (IntAct/BioGRID) [PMID 29568061]; ILF3 (BioGRID) [PMID 26527279]; IMPDH2 (BioGRID) [PMID 34079125]; INCENP (IntAct/BioGRID) [PMID 25281560, 34079125, 36089195]; ING4 (IntAct/BioGRID) [PMID 17157298, 20053357, 20705953, 31754246, 32033221]; INO80 (IntAct) [PMID 29643506].
H3C8 interacts with INO80B (IntAct) [PMID 29643506]; INTS1 (IntAct/BioGRID) [PMID 29568061]; INTS12 (BioGRID) [PMID 36089195]; IPO4 (IntAct/BioGRID) [PMID 14718166, 19410544, 19498464, 22407294, 26527279, 28514442 and 2 more]; IPO5 (IntAct/BioGRID) [PMID 29568061, 36089195]; IPO7 (BioGRID) [PMID 36089195]; IPO9 (IntAct) [PMID 24463511]; IRF1 (BioGRID) [PMID 21740303]; ITGA4 (BioGRID) [PMID 22623428]; ITIH2 (IntAct/BioGRID) [PMID 29568061]; IWS1 (BioGRID) [PMID 33961781, 36089195]; JADE1 (BioGRID) [PMID 29382722]; JADE3 (BioGRID) [PMID 36089195]; JMJD1C (IntAct/BioGRID) [PMID 29568061, 36089195]; JMJD6 (BioGRID) [PMID 29373688]; KAT14 (BioGRID) [PMID 19103755]; KAT2A (IntAct/BioGRID) [PMID 14752096, 16287840, 18838386, 19103755, 29568061]; KAT2B (BioGRID) [PMID 10545121, 10891493, 11830591, 14752096, 15005629, 15611041 and 6 more]; KAT5 (BioGRID) [PMID 20351180, 29760279]; KAT6A (BioGRID) [PMID 11742995, 27775714]; KAT7 (BioGRID) [PMID 15963510, 29382722, 36089195]; KAT8 (BioGRID) [PMID 16227571, 19766566, 36089195]; KDELR1 (BioGRID) [PMID 36089195]; KDM1A (IntAct/DIP/BioGRID) [PMID 16079794, 16140033, 16223729, 16956976, 17529991, 20228790 and 4 more]; KDM1B (IntAct/BioGRID) [PMID 23266887, 25281560, 36089195].
H3C8 interacts with KDM2A (BioGRID) [PMID 34079125, 36089195]; KDM2B (BioGRID) [PMID 17994099, 22825849, 31218831, 31531877, 36089195]; KDM3A (BioGRID) [PMID 36089195]; KDM3B (BioGRID) [PMID 36089195]; KDM4A (IntAct/BioGRID) [PMID 16415788, 16601153, 16603238, 16732292, 34269483]; KDM4B (BioGRID) [PMID 36089195]; KDM4C (BioGRID) [PMID 16732293]; KDM5A (BioGRID) [PMID 36089195]; KDM5B (IntAct/DIP) [PMID 20228790]; KDM5C (IntAct) [PMID 17320160]; KDM5D (IntAct) [PMID 17320160]; KDM6A (BioGRID) [PMID 17713478, 34269483]; KDM6B (BioGRID) [PMID 17713478]; KDM8 (BioGRID) [PMID 24981860]; KHDRBS1 (BioGRID) [PMID 26527279]; KIAA1143 (IntAct/BioGRID) [PMID 29568061, 36089195]; KIF11 (IntAct/BioGRID) [PMID 26496610]; KIF18B (IntAct/BioGRID) [PMID 25281560, 29568061, 34079125, 36089195]; KIF20A (BioGRID) [PMID 36089195]; KIF20B (BioGRID) [PMID 34079125, 36089195]; KIF22 (IntAct/BioGRID) [PMID 25281560, 34079125, 36089195]; KIF23 (IntAct/BioGRID) [PMID 25281560, 29568061, 34079125, 36089195]; KIF2C (IntAct/BioGRID) [PMID 29568061]; KIF4A (IntAct/BioGRID) [PMID 29568061, 34079125, 36089195]; KIFAP3 (BioGRID) [PMID 20081839].
H3C8 interacts with KIFC1 (IntAct/BioGRID) [PMID 25281560, 29568061, 34079125, 36089195]; KMT2A (IntAct/BioGRID) [PMID 12453419, 16878130, 20452361, 20541251, 24235145, 24680668 and 5 more]; KMT2B (IntAct/BioGRID) [PMID 23870121, 29568061, 36089195]; KMT2C (BioGRID) [PMID 23870121]; KMT5A (IntAct/BioGRID) [PMID 24981860, 36089195]; KNOP1 (IntAct/BioGRID) [PMID 29568061, 34079125, 36089195]; KPNA1 (BioGRID) [PMID 36089195]; KPNA2 (BioGRID) [PMID 36089195]; KPNA5 (IntAct/BioGRID) [PMID 22810585, 29568061]; KRI1 (IntAct/BioGRID) [PMID 29568061]; KRR1 (IntAct/BioGRID) [PMID 29568061]; KRT10 (BioGRID) [PMID 36089195]; KRT18 (BioGRID) [PMID 26527279]; L3MBTL1 (IntAct) [PMID 16415788]; L3MBTL2 (BioGRID) [PMID 24369422, 36089195]; L3MBTL3 (IntAct/BioGRID) [PMID 29568061, 33097091]; LAMP2 (IntAct) [PMID 32814053]; LANCL2 (BioGRID) [PMID 36089195]; LARP1 (IntAct/BioGRID) [PMID 29568061]; LARP7 (IntAct/BioGRID) [PMID 29568061]; LASP1 (BioGRID) [PMID 25982273]; LBR (IntAct/BioGRID) [PMID 22052904, 29568061]; LCOR (IntAct/BioGRID) [PMID 25281560]; LCORL (BioGRID) [PMID 36089195]; LEMD3 (IntAct/BioGRID) [PMID 29568061].
H3C8 interacts with LEO1 (BioGRID) [PMID 22451921]; LIG3 (IntAct/BioGRID) [PMID 25281560, 29568061, 33961781, 34079125, 36089195]; LIMA1 (BioGRID) [PMID 26527279]; LIN28A (IntAct) [PMID 34816099]; LIN54 (BioGRID) [PMID 36089195]; LMNA (BioGRID) [PMID 25948554, 26527279, 30419336]; LNPK (BioGRID) [PMID 34079125]; LRIF1 (IntAct/BioGRID) [PMID 25281560, 36089195]; LRRC41 (BioGRID) [PMID 36089195]; LRRC59 (BioGRID) [PMID 36089195]; LRRK2 (BioGRID) [PMID 20876399]; LRWD1 (IntAct/BioGRID) [PMID 29568061, 36089195]; LTV1 (IntAct/BioGRID) [PMID 29568061]; LYAR (BioGRID) [PMID 36089195]; MACROH2A1 (BIND/IntAct/BioGRID) [PMID 16107708, 16622419, 23319141, 24981860, 25417162, 28514442 and 2 more]; MACROH2A2 (IntAct/BioGRID) [PMID 25281560, 33961781, 34079125]; MAD2L1 (BioGRID) [PMID 27198228]; MAGOHB (IntAct/BioGRID) [PMID 29568061]; MAP7D1 (IntAct/BioGRID) [PMID 29568061]; MAPRE2 (IntAct/BioGRID) [PMID 29568061]; MAT2A (BioGRID) [PMID 26527279]; MBD1 (BioGRID) [PMID 15327775]; MBD2 (BioGRID) [PMID 34079125]; MBD3 (IntAct/BioGRID) [PMID 26527279, 29568061, 33961781, 36089195]; MBD4 (BioGRID) [PMID 36089195].
H3C8 interacts with MBD5 (BioGRID) [PMID 26912663]; MCM2 (IntAct/DIP/BioGRID) [PMID 25963833, 26167883, 26527279, 28514442, 33961781]; MCM3 (IntAct/DIP/BioGRID) [PMID 26167883, 26527279, 29760279]; MCM4 (IntAct/BioGRID) [PMID 21179020, 26527279, 28514442, 33961781]; MCM5 (BioGRID) [PMID 25963833, 26527279]; MCM6 (IntAct/BioGRID) [PMID 26527279, 28514442, 33961781]; MCM7 (IntAct/BioGRID) [PMID 21179020, 26527279, 28514442, 33961781]; MDC1 (IntAct/BioGRID) [PMID 29568061, 34079125, 36089195]; MEAF6 (BioGRID) [PMID 36089195]; MECOM (BioGRID) [PMID 30462309]; MECP2 (IntAct/BioGRID) [PMID 25281560, 30102379, 34079125, 36089195]; MED1 (BioGRID) [PMID 36089195]; MED14 (IntAct/BioGRID) [PMID 29568061]; MED16 (BioGRID) [PMID 19410544]; MEN1 (IntAct/BioGRID) [PMID 17050672, 25281560, 29568061]; MEPCE (IntAct/BioGRID) [PMID 29568061]; METAP2 (BioGRID) [PMID 36089195]; METTL14 (IntAct) [PMID 29507755]; MGA (IntAct/BioGRID) [PMID 26527279, 29568061, 34079125, 36089195]; MICALL2 (BioGRID) [PMID 36307841]; MIDEAS (IntAct/BioGRID) [PMID 29568061, 36089195]; MIER1 (BioGRID) [PMID 36089195]; MIER2 (BioGRID) [PMID 36089195]; MIS12 (BioGRID) [PMID 36089195]; MIS18BP1 (BioGRID) [PMID 36089195].
H3C8 interacts with MKI67 (IntAct/BioGRID) [PMID 29568061, 34079125, 36089195]; MLH1 (BioGRID) [PMID 36089195]; MLLT1 (IntAct/BioGRID) [PMID 29568061]; MLLT3 (BioGRID) [PMID 30385749]; MLLT6 (BioGRID) [PMID 36089195]; MMS22L (IntAct/BioGRID) [PMID 26527279, 28514442, 33961781]; MOGS (IntAct/BioGRID) [PMID 29568061]; MORC2 (IntAct/BioGRID) [PMID 29568061, 32112098, 36089195]; MORC3 (IntAct/BioGRID) [PMID 25281560, 34079125, 36089195]; MORF4L2 (BioGRID) [PMID 36089195]; MOV10 (IntAct/BioGRID) [PMID 29568061]; MPG (BioGRID) [PMID 36089195]; MPHOSPH8 (IntAct/BioGRID) [PMID 20871592, 25870236, 36089195]; MRE11 (BioGRID) [PMID 26527279]; MRGBP (BioGRID) [PMID 36089195]; MRPL12 (IntAct/BioGRID) [PMID 29568061]; MRPL28 (IntAct/BioGRID) [PMID 29568061]; MRPS22 (IntAct/BioGRID) [PMID 29568061]; MRPS23 (IntAct/BioGRID) [PMID 29568061]; MRPS26 (IntAct/BioGRID) [PMID 29568061]; MRPS27 (IntAct/BioGRID) [PMID 29568061]; MRPS28 (BioGRID) [PMID 26527279]; MRPS34 (IntAct/BioGRID) [PMID 29568061]; MRPS35 (IntAct/BioGRID) [PMID 29568061]; MRPS5 (IntAct/BioGRID) [PMID 29568061].
H3C8 interacts with MRPS7 (IntAct/BioGRID) [PMID 29568061]; MRPS9 (IntAct/BioGRID) [PMID 29568061]; MSH2 (IntAct/BioGRID) [PMID 29568061, 36089195]; MSH3 (IntAct/BioGRID) [PMID 29568061, 33961781, 36089195]; MSH6 (IntAct/BioGRID) [PMID 26912663, 29568061, 36089195]; MSL1 (IntAct/BioGRID) [PMID 25281560, 36089195]; MSL3 (IntAct/BioGRID) [PMID 16227571, 25281560]; MTA1 (IntAct/BioGRID) [PMID 29568061, 33961781, 34079125]; MTA2 (BioGRID) [PMID 11850410, 26527279, 33961781, 36089195]; MTA3 (IntAct/BioGRID) [PMID 29568061, 33961781, 34079125, 36089195]; MTF2 (IntAct/BioGRID) [PMID 28869966, 36089195]; MYB (BioGRID) [PMID 29954426]; MYBBP1A (IntAct/BioGRID) [PMID 29568061]; MYC (IntAct) [PMID 21179020]; MYCBP (BioGRID) [PMID 26527279]; MYH10 (IntAct/BioGRID) [PMID 29568061]; MYH14 (IntAct/BioGRID) [PMID 29568061]; MYLK2 (IntAct/BioGRID) [PMID 31980649]; MYOD1 (BioGRID) [PMID 16858404]; MYSM1 (IntAct/BioGRID) [PMID 29568061, 36089195]; NACA (IntAct/BioGRID) [PMID 29568061]; NAP1L1 (IntAct/BioGRID) [PMID 24463511, 30902546]; NASP (IntAct/DIP/BioGRID/HPRD) [PMID 14718166, 16189514, 19410544, 19498464, 20080577, 20167597 and 13 more]; NAT10 (IntAct/BioGRID) [PMID 29568061, 36089195]; NBN (BioGRID) [PMID 21187428, 26527279].